Organism: Homo sapiens
Source: Harmonizome dataset CCLE Cell Line Gene Mutation Profiles
Set type: cell line
Association: gene-cell line associations by mutation of gene in cell line
Measurement: gene mutation by hybrid capture sequencing

Genes (94):
ABCC4, ABL2, ACVR1, ADAM18, ADAM28, ADGRG4, AKAP12, AKAP9, ALPK1, AURKC, AXIN1, BCL3, BCR, CDC42BPB, CDK11B, CEP43, CHD1, CHN1, CLK4, CLTCL1, CNTN6, CSF1R, CSMD3, CXCL12, CYLD,
DCLK3, DYRK1A, EIF2B5, EP300, EPHA6, EPHB6, ERCC6, FANCA, FLI1, FNBP1, FOXP1, FSCB, GCK, GRIA3, GRIK1, GSDME, GUCY2C, HERC2, HIF1A, ILK, ISG15, ITPR2, KLK7, KRAS, LRP1B,
LZTR1, MAML3, MAP3K1, MAP3K14, MAPK14, MAPKAPK3, MITF, MKNK1, MSH3, NCAM1, NEK11, NEK3, NOTCH1, NOTCH4, NPR1, NR1H2, NTRK3, PAPPA, PDE4DIP, PIK3C2G, PPP3R2, PRKCB, PRKDC, RGS22, RIOK3,
RIPK4, RPS6KA5, SMURF2, SPEG, STK31, SUFU, TFRC, TGFBR1, TMEM123, TNRC6B, TP53, TP63, TPM3, TRPS1, TTN, TUFT1, VCPIP1, VEGFC, VPS13B

Gene set: HCC44
